Organism: Homo sapiens
Source: MSigDB 2026.2.Hs, GO molecular function

Members (29):
ZDHHC9, ZDHHC16, GLUL, ZDHHC20, ZDHHC8, NAT1, ZDHHC11B, ZDHHC15, ZDHHC5, ZDHHC19, ZDHHC17, ZDHHC2, ZDHHC24, ZDHHC23, ZDHHC12, ZDHHC14, ZDHHC18, ZDHHC7, HHAT, ZDHHC21, ZDHHC4, YKT6, ZDHHC6, ZDHHC1, NAT2,
ZDHHC11, ZDHHC13, ZDHHC22, ZDHHC3

Gene list: GOMF_PROTEIN_CYSTEINE_S_ACYLTRANSFERASE_ACTIVITY
protein-cysteine S-acyltransferase activity
Exact source: GO:0019707
